Transcription factor: RORB (RAR related orphan receptor B)
Species: Homo sapiens
Database: ChEA3 tissue library, ovary
Content: genes co-expressed with the factor in samples of this tissue

Co-expressed genes (300):
P2RY14, AC107982.4, RNF148, CPNE9, OR1J1, VIT, PHOX2B, HSPD1P6, UBE2L5, SRRM1P3, RNASE7, RP11-419C19.3, TMED10P1, PAICSP4, RP11-375N9.2, RP11-477L16.2, C16orf90, ATF4P1, ATF4P2, RPS12P28, KRT18P61, RPL7P42, RP5-916O11.3, VDAC1P2, TULP1,
RP11-325E14.2, SDHCP2, AC097721.1, SIGLEC16, RPL23AP52, ZNF579, HMGB4, CAAP1, RP11-281O15.2, ATP5MC2P4, RP11-178C3.6, SP7, PAX1, RP11-367E12.4, RPL18AP16, RP11-846F4.6, ADAM5, CTC-260E6.12, RP11-428O23.1, ANP32BP3, THEM5, RPL29P33, HSFY1, SMPX, RP11-805F19.4,
C22orf46P, FXNP2, RP11-603J24.7, RP13-93L13.2, OR2D3, ZMYND12, RP11-11M20.2, SPATA46, RP11-1275J23.3, KCNMB2, CTD-2179L22.1, RP5-1166A24.1, FAM204BP, RP11-552F3.12, ANXA2P2, ITGA10, ST13P3, HPGDS, ESYT3, RP11-747H12.5, PSG3, CTD-2647E9.1, TPTE2P6, RP11-235P11.1, ZNF428,
CCDC39, SERBP1P3, SPATA1, ZNF585A, SGF29, RPS3P7, RP11-69M1.4, RP11-81B10.2, FAM135B, RP11-9E13.4, KIF9, RP11-403F21.4, RGR, RPL6P25, ZNF492, OR1AA1P, BCLAF1, IGHV3-42, ACSM1, SETBP1, RP11-166B2.1, ZFP90, RP11-460G11.2, GTF2IP1, ADAMTS7P1,
TTC41P, TRMT11, RP5-1092L12.2, GPR63, KRT8P33, RP11-114H24.4, PGK2, RP11-117N2.2, IGHV5-78, SENP2, CTD-2501B8.1, PCDH12, TMEM106A, TEN1-CDK3, HNRNPRP1, RP11-159H10.1, ALPK1, CTLA4, RPL23AP82, MYH3, CBX3P9, UHRF2P1, ACTL6B, NFKBID, PCDHB10,
SOCS5P4, ZNF883, PIK3IP1, RAB42, SH3GL1P2, DAOA, RP11-12A20.10, GRM7, RPS2P32, RP11-49I11.2, AC073135.8, CICP6, RP11-510I6.2, SMIM21, FSTL4, RPS3AP35, FAM153A, OR51R1P, ODAPH, HRH4, LL0XNC01-131B10.2, NBPF2P, CEP162, UNC80, RP11-29H23.5,
CADM2, INPP5K, CTD-2207O23.12, ATL1, ABCB10P3, AC138645.1, CABP7, RP11-142C4.5, RP13-130D24.1, NBPF17P, PRSS35, SPDYA, RP11-195E2.1, ARL10, SLC15A1, AP000687.1, RP11-438J1.1, SYT6, TRPM8, RP11-462D18.2, CFAP107, GAB2, AACS, FAT3, CYP2A7,
CD96, BMI1, KIAA0408, GS1-114I9.3, HNRNPCP3, RPL23AP30, KRT8P32, BTK, LPAL2, RP11-484L7.1, GP1BB, ING2, EML5, SYT17, AP3S2, OPRK1, RP11-492I2.1, TRPM6, RUNX1T1, SNX29P2, GPR179, CFAP70, C21orf58, CTD-2014B16.1, HAUS6P3,
JARID2, AC110299.5, RP11-571F15.2, PRRG4, EPM2A, LRRC37A11P, MSH6, TMEM161B, LL0XNC01-116E7.1, RPS3AP33, MYLKP1, TIPE3, ALDH1L2, RP1-152L7.5, SYN1, C11orf65, PCDH11Y, UVRAG, KIAA2012, SHLD1, RPS4XP8, NAT10, KNTC1, RP11-489M13.1, PKP1,
PKD2L2, TRIM21, RP3-337H4.6, P2RY13, AC016894.1, IMMP1L, SLC26A3, MED15P9, THEMIS, EMSY, KRT18P24, STXBP5L, GRM8, TRIM45, KRT8P2, PRSS45P, GPR82, CTC-329H14.1, LA16C-431H6.6, UBOX5, SLC36A4, PRND, KIF15, RP11-526D8.11, MS4A10,
SNAP91, PPIL3, TFDP2, CTC-471J1.10, DTX3, RAP1BP1, MT1A, CFAP57, CD40LG, IFT88, RP11-430L17.1, SQOR, RP11-471B18.1, IGHV3OR16-15, CYP2T1P, VSIG10L, CTD-2270N23.1, CSN3, SERPINA10, RP11-154D6.2, MAML1, CSPG4P12, HMGB2P1, RP11-57B24.1, TSLIG3C,
RSL24D1P1, COL6A5, CHGB, NRBF2P5, CEP120, RP5-875O13.6, NAPEPLD, PRDX3P1, VNN2, GANC, AC010150.1, ZNF106, RP4-714D9.4, ZNF718, TIAL1, TENT4B, ANAPC4, CEP76, ABCC6P2, SULT1A1, LRRC37A17P, ADCY10, AC005740.4, SLC25A28, GSTA5
